Organism: Mus musculus
Source: MSigDB 2026.2.Mm, Mammalian Phenotype Ontology

Members (91):
Eng, Arpc1a, Ift57, Tgds, Por, Disp1, Bmp10, Hhex, Fbxw7, Mrtfa, Dll4, Nup133, Rnf7, Csnk2a1, Sox7, Cfl1, Has2, C2cd3, Cdh2, Pibf1, Itgav, Apela, Stt3b, Fuz, Ift46,
Mib1, Ago2, Baiap2, Smo, Fbxl5, Hira, Cep164, Kif3a, Pdgfra, Hacd2, Intu, Pkp2, Naca, Cxadr, Atp1b1, Map3k7, Aip, Flrt2, Mir1a-2, 4933427D14Rik, Adgrg6, Nodal, Nkx2-5, Dnaaf2, Ube4b,
Epor, Dync2li1, Tbx2, Wnk1, Numb, Mapk7, Notch2, Zfpm2, Rb1, Tal1, Rad51d, Shox2, Ttn, Zfpm1, Traf7, Rasip1, Cflar, Kdm6a, Abi1, Mrtfb, Tcea1, Dnmt3l, Flt4, Foxh1, Kras,
Pkn2, 2700049A03Rik, Rev3l, Tbx4, Bicra, Nprl3, Spty2d1, Myl7, Tdg, S1pr1, Grk2, Cep20, Epo, Tbx3, Ccm2, Exoc3l4

Gene list: MP_PERICARDIAL_EDEMA
accumulation of watery fluid in the pericardial sac of the heart
Exact source: MP:0001787
